# commitment of neuronal cell to specific neuron type in forebrain

Organism: Sus scrofa
Source: Gene Ontology annotations
Aspect: biological process
Evidence codes: IBA biological aspect of ancestor

The commitment of neuronal precursor cells to become specialized types of neurons in the forebrain.

Genes annotated directly (1):
- TBR1 (T-box brain transcription factor 1): involved in, IBA

Identifier: GO:0021902
Parent terms: is a forebrain neuron fate commitment
